8-oxo-GDP phosphatase activity
Escherichia coli K-12, Gene Ontology annotations

Catalysis of the reaction 8-oxo-GDP + H2O = 8-oxo-GMP + phosphate.

Identifier: GO:0044716
Parent terms: is a nucleoside diphosphate phosphatase activity
Aspect: molecular function
Evidence codes: IBA biological aspect of ancestor; IDA direct assay; IEA electronic annotation

Genes annotated directly (2):
- mutT (8-oxo-dGTP diphosphatase): enables, IDA PMID:15850400; IBA; IEA
- nudG (5-hydroxy-CTP diphosphatase): enables, IBA
